Transcription factor: AT5G47390 (part 4 of 5)
Species: Arabidopsis thaliana
Database: AGRIS AtRegNet

DAP-seq targets, PMID 27203113, continued:
AT5G03430, AT5G03495, AT5G03545, AT5G03550, AT5G03580, AT5G03660, AT5G03700, AT5G03775, AT5G03830, AT5G03837, AT5G03880, AT5G03900, AT5G04000, AT5G04010, AT5G04045, AT5G04070, AT5G04080, AT5G04090, AT5G04160, AT5G04235, AT5G04250, AT5G04267, AT5G04320, AT5G04386, AT5G04460,
AT5G04480, AT5G04600, AT5G04670, AT5G04680, AT5G04710, AT5G04730, AT5G04760, AT5G04780, AT5G04810, AT5G04860, AT5G04920, AT5G04960, AT5G05030, AT5G05140, AT5G05190, AT5G05200, AT5G05210, AT5G05230, AT5G05435, AT5G05520, AT5G05600, AT5G05910, AT5G05965, AT5G06040, AT5G06050,
AT5G06260, AT5G06278, AT5G06360, AT5G06380, AT5G06440, AT5G06490, AT5G06540, AT5G06560, AT5G06570, AT5G06610, AT5G06634, AT5G06660, AT5G06670, AT5G06700, AT5G06730, AT5G06740, AT5G06770, AT5G06800, AT5G06805, AT5G06865, AT5G06930, AT5G06980, AT5G07160, AT5G07215, AT5G07310,
AT5G07330, AT5G07430, AT5G07505, AT5G07620, AT5G07625, AT5G07650, AT5G07670, AT5G07675, AT5G07685, AT5G07740, AT5G07760, AT5G07770, AT5G07800, AT5G07810, AT5G07842, AT5G07870, AT5G07980, AT5G08110, AT5G08200, AT5G08220, AT5G08240, AT5G08305, AT5G08320, AT5G08400, AT5G08440,
AT5G08480, AT5G08505, AT5G08510, AT5G08520, AT5G08560, AT5G08630, AT5G08670, AT5G08720, AT5G09270, AT5G09300, AT5G09310, AT5G09345, AT5G09370, AT5G09430, AT5G09445, AT5G09490, AT5G09510, AT5G09620, AT5G09711, AT5G09795, AT5G09840, AT5G09850, AT5G09876, AT5G10010, AT5G10020,
AT5G10040, AT5G10060, AT5G10080, AT5G10110, AT5G10150, AT5G10190, AT5G10200, AT5G10320, AT5G10340, AT5G10350, AT5G10410, AT5G10420, AT5G10455, AT5G10540, AT5G10560, AT5G10570, AT5G10650, AT5G10680, AT5G10695, AT5G10700, AT5G10730, AT5G10800, AT5G10920, AT5G10950, AT5G10980,
AT5G10990, AT5G11000, AT5G11027, AT5G11070, AT5G11220, AT5G11290, AT5G11325, AT5G11350, AT5G11400, AT5G11416, AT5G11460, AT5G11470, AT5G11490, AT5G11580, AT5G11660, AT5G11710, AT5G11720, AT5G11820, AT5G11850, AT5G11880, AT5G11990, AT5G12043, AT5G12060, AT5G12085, AT5G12110,
AT5G12260, AT5G12280, AT5G12310, AT5G12323, AT5G12340, AT5G12450, AT5G12880, AT5G12900, AT5G12910, AT5G12950, AT5G12960, AT5G13070, AT5G13090, AT5G13200, AT5G13210, AT5G13225, AT5G13230, AT5G13250, AT5G13260, AT5G13340, AT5G13430, AT5G13440, AT5G13485, AT5G13560, AT5G13825,
AT5G13917, AT5G13940, AT5G13970, AT5G13980, AT5G14011, AT5G14080, AT5G14105, AT5G14110, AT5G14130, AT5G14140, AT5G14150, AT5G14210, AT5G14230, AT5G14260, AT5G14280, AT5G14330, AT5G14370, AT5G14410, AT5G14440, AT5G14460, AT5G14470, AT5G14480, AT5G14495, AT5G14510, AT5G14540,
AT5G14580, AT5G14710, AT5G14720, AT5G14730, AT5G14850, AT5G14880, AT5G14910, AT5G14920, AT5G14940, AT5G14980, AT5G14990, AT5G15010, AT5G15050, AT5G15070, AT5G15140, AT5G15190, AT5G15220, AT5G15240, AT5G15280, AT5G15320, AT5G15340, AT5G15390, AT5G15400, AT5G15500, AT5G15520,
AT5G15581, AT5G15660, AT5G15680, AT5G15700, AT5G15710, AT5G15740, AT5G15780, AT5G15802, AT5G15810, AT5G15820, AT5G15870, AT5G15948, AT5G15995, AT5G16030, AT5G16110, AT5G16120, AT5G16140, AT5G16200, AT5G16220, AT5G16235, AT5G16300, AT5G16350, AT5G16410, AT5G16470, AT5G16500,
AT5G16550, AT5G16567, AT5G16640, AT5G16650, AT5G16680, AT5G16720, AT5G16730, AT5G16740, AT5G16890, AT5G16900, AT5G16920, AT5G16960, AT5G17000, AT5G17090, AT5G17160, AT5G17165, AT5G17250, AT5G17340, AT5G17370, AT5G17380, AT5G17410, AT5G17440, AT5G17500, AT5G17530, AT5G17540,
AT5G17560, AT5G17570, AT5G17630, AT5G17650, AT5G17700, AT5G17725, AT5G17730, AT5G17760, AT5G17795, AT5G17850, AT5G17960, AT5G17970, AT5G18037, AT5G18040, AT5G18065, AT5G18180, AT5G18200, AT5G18210, AT5G18220, AT5G18260, AT5G18310, AT5G18320, AT5G18330, AT5G18360, AT5G18420,
AT5G18450, AT5G18460, AT5G18490, AT5G18500, AT5G18590, AT5G18600, AT5G18610, AT5G18630, AT5G18650, AT5G18740, AT5G18800, AT5G18840, AT5G18900, AT5G18910, AT5G18940, AT5G19025, AT5G19050, AT5G19060, AT5G19070, AT5G19090, AT5G19095, AT5G19120, AT5G19130, AT5G19190, AT5G19257,
AT5G19270, AT5G19290, AT5G19315, AT5G19340, AT5G19420, AT5G19440, AT5G19473, AT5G19480, AT5G19570, AT5G19590, AT5G19700, AT5G19750, AT5G19900, AT5G19960, AT5G19970, AT5G20030, AT5G20060, AT5G20090, AT5G20100, AT5G20160, AT5G20170, AT5G20225, AT5G20440, AT5G20447, AT5G20660,
AT5G20740, AT5G20750, AT5G20760, AT5G20770, AT5G20800, AT5G20810, AT5G20820, AT5G20860, AT5G20950, AT5G21020, AT5G21030, AT5G21060, AT5G21070, AT5G21090, AT5G21100, AT5G21105, AT5G21110, AT5G21222, AT5G21280, AT5G21535, AT5G21910, AT5G21940, AT5G21970, AT5G22080, AT5G22090,
AT5G22120, AT5G22170, AT5G22180, AT5G22280, AT5G22400, AT5G22440, AT5G22480, AT5G22490, AT5G22560, AT5G22590, AT5G22600, AT5G22608, AT5G22620, AT5G22670, AT5G22700, AT5G22794, AT5G22820, AT5G22850, AT5G22930, AT5G22990, AT5G23110, AT5G23170, AT5G23212, AT5G23235, AT5G23250,
AT5G23280, AT5G23340, AT5G23380, AT5G23405, AT5G23430, AT5G23480, AT5G23510, AT5G23610, AT5G23665, AT5G23840, AT5G23850, AT5G23870, AT5G23903, AT5G23908, AT5G23910, AT5G23950, AT5G23955, AT5G23989, AT5G24000, AT5G24040, AT5G24070, AT5G24130, AT5G24155, AT5G24180, AT5G24190,
AT5G24200, AT5G24205, AT5G24206, AT5G24210, AT5G24260, AT5G24320, AT5G24350, AT5G24352, AT5G24370, AT5G24430, AT5G24460, AT5G24490, AT5G24570, AT5G24580, AT5G24600, AT5G24610, AT5G24640, AT5G24680, AT5G24735, AT5G24740, AT5G24820, AT5G24830, AT5G24870, AT5G24880, AT5G24890,
AT5G24915, AT5G24940, AT5G24970, AT5G24990, AT5G25000, AT5G25030, AT5G25102, AT5G25170, AT5G25200, AT5G25210, AT5G25230, AT5G25265, AT5G25270, AT5G25290, AT5G25310, AT5G25320, AT5G25360, AT5G25400, AT5G25410, AT5G25425, AT5G25451, AT5G25550, AT5G25570, AT5G25630, AT5G25752,
AT5G25754, AT5G25790, AT5G25820, AT5G25840, AT5G25940, AT5G25990, AT5G26015, AT5G26110, AT5G26114, AT5G26130, AT5G26146, AT5G26250, AT5G26270, AT5G26290, AT5G26300, AT5G26320, AT5G26345, AT5G26350, AT5G26360, AT5G26610, AT5G26620, AT5G26622, AT5G26630, AT5G26640, AT5G26670,
AT5G26673, AT5G26680, AT5G26710, AT5G26730, AT5G26749, AT5G26775, AT5G26800, AT5G26810, AT5G26850, AT5G26970, AT5G27035, AT5G27095, AT5G27220, AT5G27230, AT5G27238, AT5G27240, AT5G27290, AT5G27310, AT5G27345, AT5G27370, AT5G27390, AT5G27480, AT5G27490, AT5G27495, AT5G27500,
AT5G27530, AT5G27603, AT5G27606, AT5G27700, AT5G27705, AT5G27730, AT5G27750, AT5G27760, AT5G27770, AT5G27790, AT5G27800, AT5G27830, AT5G27845, AT5G27850, AT5G27860, AT5G27890, AT5G27902, AT5G27920, AT5G27950, AT5G27967, AT5G28050, AT5G28053, AT5G28056, AT5G28060, AT5G28076,
AT5G28085, AT5G28090, AT5G28130, AT5G28143, AT5G28150, AT5G28173, AT5G28190, AT5G28200, AT5G28220, AT5G28230, AT5G28235, AT5G28240, AT5G28250, AT5G28253, AT5G28260, AT5G28262, AT5G28285, AT5G28287, AT5G28288, AT5G28300, AT5G28405, AT5G28420, AT5G28463, AT5G28465, AT5G28468,
AT5G28469, AT5G28470, AT5G28487, AT5G28491, AT5G28495, AT5G28497, AT5G28515, AT5G28520, AT5G28523, AT5G28524, AT5G28545, AT5G28550, AT5G28560, AT5G28570, AT5G28600, AT5G28605, AT5G28620, AT5G28622, AT5G28641, AT5G28642, AT5G28662, AT5G28672, AT5G28698, AT5G28710, AT5G28712,
AT5G28720, AT5G28730, AT5G28760, AT5G28765, AT5G28773, AT5G28776, AT5G28820, AT5G28823, AT5G28830, AT5G28845, AT5G28860, AT5G28890, AT5G28894, AT5G28916, AT5G28917, AT5G28927, AT5G28929, AT5G28930, AT5G28935, AT5G28937, AT5G28940, AT5G28960, AT5G28970, AT5G29022, AT5G29029,
AT5G29031, AT5G29040, AT5G29560, AT5G29577, AT5G29602, AT5G29624, AT5G29807, AT5G30380, AT5G30390, AT5G30420, AT5G30450, AT5G30495, AT5G30520, AT5G30584, AT5G30721, AT5G31122, AT5G31314, AT5G31412, AT5G31511, AT5G31668, AT5G31685, AT5G31702, AT5G31752, AT5G31804, AT5G31838,
AT5G31932, AT5G32022, AT5G32112, AT5G32433, AT5G32436, AT5G32440, AT5G32471, AT5G32520, AT5G32540, AT5G32580, AT5G32605, AT5G32610, AT5G32616, AT5G32619, AT5G32628, AT5G32678, AT5G32690, AT5G32825, AT5G32875, AT5G32925, AT5G32950, AT5G32975, AT5G33070, AT5G33075, AT5G33175,
AT5G33234, AT5G33240, AT5G33257, AT5G33280, AT5G33285, AT5G33300, AT5G33306, AT5G33350, AT5G33380, AT5G33398, AT5G33410, AT5G33415, AT5G33420, AT5G33434, AT5G33990, AT5G34082, AT5G34560, AT5G34770, AT5G34780, AT5G34820, AT5G34828, AT5G34832, AT5G34833, AT5G34835, AT5G34839,
AT5G34840, AT5G34846, AT5G34848, AT5G34852, AT5G34854, AT5G34857, AT5G34861, AT5G34863, AT5G34866, AT5G34868, AT5G34870, AT5G34882, AT5G34925, AT5G34945, AT5G35050, AT5G35076, AT5G35100, AT5G35116, AT5G35120, AT5G35170, AT5G35180, AT5G35200, AT5G35240, AT5G35280, AT5G35320,
AT5G35331, AT5G35336, AT5G35340, AT5G35341, AT5G35356, AT5G35375, AT5G35405, AT5G35416, AT5G35425, AT5G35430, AT5G35460, AT5G35470, AT5G35495, AT5G35526, AT5G35540, AT5G35555, AT5G35560, AT5G35575, AT5G35580, AT5G35604, AT5G35605, AT5G35607, AT5G35608, AT5G35610, AT5G35615,
AT5G35680, AT5G35688, AT5G35690, AT5G35695, AT5G35698, AT5G35725, AT5G35730, AT5G35740, AT5G35753, AT5G35756, AT5G35760, AT5G35775, AT5G35777, AT5G35780, AT5G35800, AT5G35805, AT5G35810, AT5G35860, AT5G35870, AT5G35910, AT5G35926, AT5G35930, AT5G35935, AT5G35940, AT5G35950,
AT5G35965, AT5G35995, AT5G36010, AT5G36015, AT5G36100, AT5G36125, AT5G36200, AT5G36223, AT5G36226, AT5G36270, AT5G36296, AT5G36297, AT5G36300, AT5G36900, AT5G36930, AT5G37000, AT5G37017, AT5G37040, AT5G37070, AT5G37120, AT5G37125, AT5G37130, AT5G37140, AT5G37145, AT5G37170,
AT5G37175, AT5G37200, AT5G37351, AT5G37360, AT5G37380, AT5G37381, AT5G37442, AT5G37470, AT5G37473, AT5G37474, AT5G37476, AT5G37478, AT5G37480, AT5G37520, AT5G37540, AT5G37550, AT5G37560, AT5G37570, AT5G37590, AT5G37710, AT5G37732, AT5G37740, AT5G37760, AT5G37790, AT5G37840,
AT5G37940, AT5G37960, AT5G37980, AT5G38005, AT5G38035, AT5G38080, AT5G38090, AT5G38100, AT5G38130, AT5G38192, AT5G38195, AT5G38212, AT5G38290, AT5G38300, AT5G38314, AT5G38344, AT5G38386, AT5G38393, AT5G38440, AT5G38550, AT5G38590, AT5G38595, AT5G38600, AT5G38610, AT5G38690,
AT5G38705, AT5G38710, AT5G38720, AT5G38780, AT5G38820, AT5G38850, AT5G38940, AT5G38950, AT5G38975, AT5G39080, AT5G39120, AT5G39200, AT5G39205, AT5G39240, AT5G39245, AT5G39410, AT5G39450, AT5G39471, AT5G39493, AT5G39533, AT5G39540, AT5G39580, AT5G39630, AT5G39730, AT5G39770,
AT5G39850, AT5G39861, AT5G39890, AT5G39955, AT5G39960, AT5G39980, AT5G39995, AT5G40040, AT5G40060, AT5G40130, AT5G40250, AT5G40310, AT5G40316, AT5G40340, AT5G40348, AT5G40450, AT5G40460, AT5G40490, AT5G40570, AT5G40620, AT5G40630, AT5G40660, AT5G40830, AT5G40880, AT5G40900,
AT5G40910, AT5G40920, AT5G40945, AT5G41071, AT5G41109, AT5G41130, AT5G41170, AT5G41300, AT5G41310, AT5G41320, AT5G41380, AT5G41390, AT5G41401, AT5G41420, AT5G41430, AT5G41460, AT5G41530, AT5G41550, AT5G41612, AT5G41630, AT5G41640, AT5G41660, AT5G41670, AT5G41690, AT5G41720,
AT5G41750, AT5G41755, AT5G41770, AT5G41800, AT5G41810, AT5G41835, AT5G41850, AT5G41960, AT5G41980, AT5G42010, AT5G42170, AT5G42190, AT5G42200, AT5G42203, AT5G42220, AT5G42250, AT5G42280, AT5G42320, AT5G42330, AT5G42370, AT5G42405, AT5G42440, AT5G42460, AT5G42470, AT5G42490,
AT5G42530, AT5G42560, AT5G42567, AT5G42591, AT5G42610, AT5G42620, AT5G42635, AT5G42645, AT5G42660, AT5G42670, AT5G42677, AT5G42690, AT5G42740, AT5G42785, AT5G42825, AT5G42840, AT5G42910, AT5G42930, AT5G42940, AT5G42965, AT5G43000, AT5G43065, AT5G43066, AT5G43100, AT5G43105,
AT5G43120, AT5G43150, AT5G43190, AT5G43196, AT5G43405, AT5G43410, AT5G43415, AT5G43420, AT5G43460, AT5G43490, AT5G43520, AT5G43535, AT5G43660, AT5G43695, AT5G43740, AT5G43830, AT5G43930, AT5G44000, AT5G44005, AT5G44020, AT5G44040, AT5G44050, AT5G44065, AT5G44080, AT5G44090,
AT5G44220, AT5G44255, AT5G44260, AT5G44265, AT5G44270, AT5G44286, AT5G44306, AT5G44380, AT5G44390, AT5G44400, AT5G44410, AT5G44417, AT5G44418, AT5G44440, AT5G44450, AT5G44490, AT5G44530, AT5G44562, AT5G44565, AT5G44570, AT5G44572, AT5G44575, AT5G44582, AT5G44585, AT5G44600,
AT5G44660, AT5G44680, AT5G44770, AT5G44820, AT5G44830, AT5G44840, AT5G44860, AT5G44894, AT5G44940, AT5G44990, AT5G45095, AT5G45113, AT5G45190, AT5G45200, AT5G45220, AT5G45230, AT5G45276, AT5G45320, AT5G45350, AT5G45428, AT5G45430, AT5G45450, AT5G45500, AT5G45510, AT5G45520,
AT5G45530, AT5G45630, AT5G45640, AT5G45650, AT5G45660, AT5G45690, AT5G45700, AT5G45790, AT5G45840, AT5G45850, AT5G45905, AT5G45960, AT5G45973, AT5G45990, AT5G46010, AT5G46025, AT5G46040, AT5G46060, AT5G46070, AT5G46105, AT5G46170, AT5G46195, AT5G46260, AT5G46270, AT5G46295,
AT5G46320, AT5G46490, AT5G46500, AT5G46530, AT5G46560, AT5G46580, AT5G46600, AT5G46680, AT5G46710, AT5G46720, AT5G46730, AT5G46770, AT5G46780, AT5G46871, AT5G46890, AT5G46900, AT5G46910, AT5G46940, AT5G47020, AT5G47030, AT5G47050, AT5G47090, AT5G47130, AT5G47160, AT5G47210,
AT5G47225, AT5G47229, AT5G47260, AT5G47360, AT5G47380, AT5G47390, AT5G47400, AT5G47420, AT5G47480, AT5G47490, AT5G47510, AT5G47590, AT5G47610, AT5G47690, AT5G47730, AT5G47740, AT5G47830, AT5G47860, AT5G47900, AT5G47940, AT5G47950, AT5G48110, AT5G48240, AT5G48290, AT5G48320,
AT5G48340, AT5G48360, AT5G48370, AT5G48385, AT5G48412, AT5G48430, AT5G48490, AT5G48500, AT5G48560, AT5G48570, AT5G48590, AT5G48605, AT5G48630, AT5G48640, AT5G48650, AT5G48655, AT5G48657, AT5G48700, AT5G48760, AT5G48780, AT5G48790, AT5G48860, AT5G48900, AT5G48970, AT5G49000,
AT5G49040, AT5G49110, AT5G49120, AT5G49130, AT5G49140, AT5G49170, AT5G49210, AT5G49220, AT5G49260, AT5G49320, AT5G49370, AT5G49420, AT5G49435, AT5G49440, AT5G49448, AT5G49470, AT5G49525, AT5G49530, AT5G49600, AT5G49640, AT5G49665, AT5G49680, AT5G49690, AT5G49710, AT5G49780,
AT5G49790, AT5G49840, AT5G49870, AT5G49960, AT5G49990, AT5G50010, AT5G50011, AT5G50012, AT5G50050, AT5G50060, AT5G50115, AT5G50130, AT5G50140, AT5G50150, AT5G50175, AT5G50230, AT5G50270, AT5G50290, AT5G50310, AT5G50340, AT5G50361, AT5G50370, AT5G50450, AT5G50460, AT5G50500,
AT5G50760, AT5G50780, AT5G50801, AT5G50805, AT5G50915, AT5G50940, AT5G51030, AT5G51055, AT5G51105, AT5G51190, AT5G51220, AT5G51250, AT5G51260, AT5G51320, AT5G51380, AT5G51390, AT5G51490, AT5G51580, AT5G51590, AT5G51670, AT5G51680, AT5G51790, AT5G51795, AT5G51840, AT5G51845,
AT5G51880, AT5G51910, AT5G51970, AT5G52010, AT5G52020, AT5G52050, AT5G52070, AT5G52080, AT5G52130, AT5G52150, AT5G52160, AT5G52180, AT5G52272, AT5G52355, AT5G52530, AT5G52540, AT5G52650, AT5G52660, AT5G52700, AT5G52710, AT5G52780, AT5G52810, AT5G52815, AT5G52880, AT5G52890,
AT5G52901, AT5G52940, AT5G52970, AT5G52990, AT5G53070, AT5G53110, AT5G53140, AT5G53150, AT5G53205, AT5G53220, AT5G53230, AT5G53330, AT5G53380, AT5G53410, AT5G53420, AT5G53440, AT5G53500, AT5G53540, AT5G53570, AT5G53588, AT5G53590, AT5G53592, AT5G53635, AT5G53720, AT5G53730,
AT5G53750, AT5G53770, AT5G53775, AT5G53780, AT5G53790, AT5G53815, AT5G53830, AT5G53840, AT5G53900, AT5G53905, AT5G53920, AT5G54030, AT5G54067, AT5G54148, AT5G54150, AT5G54200, AT5G54215, AT5G54240, AT5G54350, AT5G54365, AT5G54450, AT5G54480, AT5G54520, AT5G54530, AT5G54540,
AT5G54569, AT5G54580, AT5G54585, AT5G54620, AT5G54700, AT5G54790, AT5G54820, AT5G54860, AT5G54870, AT5G54880, AT5G54890, AT5G54940, AT5G54980, AT5G55040, AT5G55050, AT5G55060, AT5G55132, AT5G55180, AT5G55290, AT5G55380, AT5G55505, AT5G55510, AT5G55520, AT5G55560, AT5G55565,
AT5G55610, AT5G55650, AT5G55660, AT5G55690, AT5G55790, AT5G55830, AT5G55855, AT5G55893, AT5G55970, AT5G56040, AT5G56050, AT5G56061, AT5G56075, AT5G56100, AT5G56120, AT5G56160, AT5G56200, AT5G56240, AT5G56325, AT5G56350, AT5G56369, AT5G56390, AT5G56400, AT5G56430, AT5G56440,
AT5G56460, AT5G56480, AT5G56560, AT5G56570, AT5G56690, AT5G56700, AT5G56800, AT5G56830, AT5G56840, AT5G56850, AT5G56865, AT5G56880, AT5G56890, AT5G56920, AT5G56975, AT5G56990, AT5G57120, AT5G57123, AT5G57130, AT5G57150, AT5G57170, AT5G57181, AT5G57200, AT5G57210, AT5G57250,
AT5G57330, AT5G57340, AT5G57345, AT5G57400, AT5G57480, AT5G57500, AT5G57510, AT5G57565, AT5G57580, AT5G57625, AT5G57655, AT5G57670, AT5G57710, AT5G57770, AT5G57790, AT5G57840, AT5G57885, AT5G57887, AT5G57960, AT5G58000, AT5G58030, AT5G58100, AT5G58280, AT5G58330, AT5G58375,
AT5G58390, AT5G58400, AT5G58410, AT5G58510, AT5G58520, AT5G58530, AT5G58575, AT5G58660, AT5G58720, AT5G58750, AT5G58787, AT5G58840, AT5G58900, AT5G59050, AT5G59055, AT5G59080, AT5G59100, AT5G59105, AT5G59130, AT5G59140, AT5G59170, AT5G59330, AT5G59350, AT5G59360, AT5G59385,
AT5G59410, AT5G59450, AT5G59490, AT5G59613, AT5G59650, AT5G59700, AT5G59790, AT5G59930, AT5G59940, AT5G59945, AT5G59960, AT5G59990, AT5G60050, AT5G60060, AT5G60130, AT5G60140, AT5G60142, AT5G60150, AT5G60250, AT5G60260, AT5G60270, AT5G60320, AT5G60370, AT5G60390, AT5G60400,
AT5G60460, AT5G60530, AT5G60570, AT5G60580, AT5G60670, AT5G60680, AT5G60700, AT5G60710, AT5G60750, AT5G60760, AT5G60820, AT5G60930, AT5G60940, AT5G60966, AT5G60978, AT5G61100, AT5G61110, AT5G61240, AT5G61280, AT5G61290, AT5G61445, AT5G61470, AT5G61490, AT5G61540, AT5G61550,
AT5G61560, AT5G61570, AT5G61590, AT5G61610, AT5G61620, AT5G61630, AT5G61660, AT5G61820, AT5G61940, AT5G61950, AT5G61970, AT5G61990, AT5G61997, AT5G62065, AT5G62080, AT5G62110, AT5G62140, AT5G62260, AT5G62280, AT5G62340, AT5G62350, AT5G62370, AT5G62440, AT5G62460, AT5G62510,
AT5G62560, AT5G62570, AT5G62576, AT5G62610, AT5G62627, AT5G62650, AT5G62710, AT5G62750, AT5G62770, AT5G62780, AT5G62820, AT5G62830, AT5G62890, AT5G62910, AT5G63010, AT5G63040, AT5G63063, AT5G63065, AT5G63070, AT5G63087, AT5G63100, AT5G63135, AT5G63168, AT5G63190, AT5G63220,
AT5G63225, AT5G63250, AT5G63350, AT5G63370, AT5G63490, AT5G63500, AT5G63520, AT5G63620, AT5G63640, AT5G63740, AT5G63940, AT5G64100, AT5G64110, AT5G64130, AT5G64160, AT5G64170, AT5G64250, AT5G64270, AT5G64341, AT5G64342, AT5G64343, AT5G64380, AT5G64395, AT5G64400, AT5G64401,
AT5G64430, AT5G64450, AT5G64550, AT5G64552, AT5G64590, AT5G64685, AT5G64820, AT5G64850, AT5G64855, AT5G64870, AT5G64910, AT5G65015, AT5G65030, AT5G65040, AT5G65166, AT5G65207, AT5G65250, AT5G65260, AT5G65305, AT5G65370, AT5G65480, AT5G65535, AT5G65560, AT5G65590, AT5G65615,
AT5G65650, AT5G65660, AT5G65850, AT5G65900, AT5G65910, AT5G65925, AT5G65950, AT5G66053, AT5G66240, AT5G66250, AT5G66290, AT5G66330, AT5G66340, AT5G66370, AT5G66430, AT5G66440, AT5G66470, AT5G66530, AT5G66540, AT5G66590, AT5G66600, AT5G66650, AT5G66675, AT5G66710, AT5G66770,
AT5G66790, AT5G66800, AT5G66860, AT5G66940, AT5G66950, AT5G67050, AT5G67120, AT5G67170, AT5G67290, AT5G67390, AT5G67411, AT5G67430, AT5G67460, AT5G67510, AT5G67610, AT5G67620, AT5MAT, ATAF2, ATB' ALPHA, ATB' DELTA, ATB' GAMMA, ATBETAFRUCT4, ATBFRUCT1, ATCAD4, ATCHR12,
ATCOAE, ATCRT1, ATCS, ATCSLA15, ATCTH, ATE1, ATE2F2, ATERDJ2A, ATERDJ3B, ATG12A, ATG13, ATG18B, ATG18G, ATG2, ATG3, ATG8B, ATG8E, ATG8F, ATG8H, ATGA2OX1, ATHB13, ATHM2, ATHM3, ATI2, AtIPCS1,
AtIPCS2, ATJ1, ATK3, ATK4, ATKDSA2, ATL15, ATL2, ATL3, ATL4, ATL4H, ATL5, ATL8, ATL9, ATM, ATM2, ATMAK3, ATMDAR2, ATMIN7, ATML1, ATMYC1, ATOEP16-2, ATPC1, ATPD, ATPI4K ALPHA, ATPMEPCRB,
ATPMEPCRC, ATPMEPCRD, AtPOT1a, AtPOT1b, ATR, ATRER1A, ATRER1C1, ATRPAC42, ATRZ-1A, ATS, ATS1, ATS2, ATS3, ATSAC1, ATSDI1, AtSec20, ATSK12, AtSPO22, ATSRL1, ATSYP24, ATSYTF, ATTPS6, ATVPS33, ATX1, ATX2,
ATXR6, ATXRCC1, ATZW10, AUF2, AUR2, AUR3, AUX1, AVA-P2, AVP1, AXR1, AXR3, AXR4, AZG1, AZI1, B ALPHA, B70, B73, BAG1, BAG4, BAK1, BAM1, BAM3, BAM4, BAP2, BARD1,
BARS1, BAS1, BASS2, BAT1, BBD1, BBX12, BBX15, BBX18, BBX19, BBX21, BBX26, BBX27, BBX28, BBX29, BBX32, BCA4, BCA6, BCAT-1, BCCP2, BCDH BETA1, BCE2, BEE1, BEE2, BEL1, BEN1,
BETA-OHASE 1, BETAG4, BFN1, BFT, BGAL1, BGAL10, BGAL12, BGAL15, BGAL2, BGAL4, BGAL5, BGAL7, BGAL8, BGLU11, BGLU12, BGLU16, BGLU17, BGLU19, BGLU21, BGLU22, BGLU28, BGLU29, BGLU31, BGLU32, BGLU40,
BGLU41, BGLU42, BGLU43, BGLU44, BGLU45, BGLU46, BGLU47, BGLU6, BGLU8, bHLH071, bHLH093, BHLH101, bHLH121, BHLH32, bHLH38, BHLH92, BI1, BIG, BIN4, BIP1, BIP2, BIP3, BIR1, BIR6, BKI1,
BLH2, BLH4, BLH5, BLH6, BLH7, BLT, BMY3, BNQ2, BNQ3, BON1, BON2, BON3, BOP1, BOP2, BPA1, BPC1, BPC2, BPC6, BPM1, BPM2, BPM6, BR6OX2, BRC1, BRCC36A, BRCC36B,
BRD4, BRG1, BRG2, BRG3, BRI1, BRIZ1, BRL1, BRL2, BRL3, BRM, BRS1, BRXL1, BS1, BS14A, BSK1, BSK10, BSK11, BSK2, BSK3, BSK5, BSK7, BSK8, BSM, BST1, BSU1,
BT2, BT4, BT5, BTF3, BTI3, BTR1L, BTS, BUB3.1, BUD2, BUG22, BXL1, BXL3, bZIP, bZIP1, bZIP2, bZIP23, BZIP25, bZIP3, BZIP34, bZIP4, bZIP42, BZIP53, bZIP58, BZIP60, BZIP61,
BZO1, BZO2H3, C/VIF1, C2, C4H, CA1, CA2, CAB1, CAB2, CAB3, CAC1, CAC2, CAD1, CAD3, CAD9, CAF1, CAK4, CALS1, CALS5, CalS7, CAM3, CAM4, CAM5, CAM6, CAMBP25,
CAMS1, Cand3, Cand6, CAO, CARAB-AK-LYS, CASP, CASP3, CAT1, CAT2, CAT3, CAT6, CAX1, CAX2, CAX9, CB5-A, CB5-B, CB5-D, CB5-E, CBF1, CBF2, CBF4, CBL10, CBL2, CBL3, CBL6,
CBL9, CBP20, CBP60G, CBSX6, CCB3, CCC1, CcdA, CCH, CCL, CCP2, CCR1, CCR3, CCT, CCT1, CDA1, CDC20.2, CDC48, CDC6, CDEF1, CDF1, CDF2, CDF3, CDG1, CDKB1;2, CDKB2;2,
CDPK19, CDPK2, CDPK9, CDS5, CDT1A, CEF, CEJ1, CEL5, CEP1, CER10, CER3, CER4, CER7, CES, CESA10, CESA2, CFM2, CFM3B, CGA1, CGLD27, CHAL, CHB3, CHL, CHL-CPN10, CHLI1,
CHLI2, CHLM, CHR11, CHR34, CHR38, CHR4, CHR42, CHR5, CHUP1, CHX11, CHX15, CHX17, CHX2, CHX20, CHX21, CHX26, chx28, CHX6B, CHX9, CHY1, CIA2, CIB1, cICDH, CID10, CID11,
CID12, CID3, CID5, CID6, CID7, CID9, CIL, CINV1, CINV2, CIP1, CIP8, CIPK1, CIPK12, CIPK13, CIPK16, CIPK17, CIPK20, CIPK21, CIPK23, CIPK25, CIPK26, CIPK5, CIPK8, CIPK9, CK1,
CKB2, CKI1, ckl10, CKL13, ckl3, ckl4, CKL6, CKX2, CKX3, CKX5, CKX6, CKX7, CLC-A, CLC-C, CLC-E, CLC2, CLE1, CLE10, CLE11, CLE12, CLE16, CLE18, CLE19, CLE2, CLE25,
CLE27, CLE3, CLE4, CLE40, CLE41, CLE42, CLE44, CLE45, CLE5, CLE7, CLL2, CLO4, CLPB3, CLPC1, CLPP3, CLPX, CLS, CLUB, CLV3, CM3, CML23, CML30, CML41, CMT3, CNGC14,
CNGC16, CNX2, COBL11, COBL2, COL5, COL9, COP1, COPT3, COPT4, COPT6, COR27, COR413-PM1, COW1, COX6B, CP1, CP12-2, CP29, CP33, CPA, CPFTSY, CPISCA, CPK14, CPK15, CPK20, CPK26,
CPK27, CPK28, CPK29, CPK31, CPK32, CPK34, CPK4, CPK6, CPL2, CPL3, CPN10, CPN20, CPN60A, CPN60B, Cpn60beta4, CPNIFS, CPR1, CPSF100, CPSUFE, CPZ, CR88, CRB, CRC, CRF1, CRF11,
CRF2, CRF3, CRF9, CRK, CRK14, CRK16, CRK2, CRK25, CRK28, CRK29, CRK3, CRK33, CRK34, CRK38, CRK39, CRK41, CRK42, CRK7, CRLK1, CRP4, CRR1, CRR21, CRR7, CRS1, CRT1b,
CRT3, CRU3, CRY1, CRY2, CS26, CSD2, CSD3, CSDP1, CSI1, CSLA02, CSLA11, CSLA14, CSLB02, CSLB03, CSLB04, CSLB06, CSLC04, CSLC12, CSLC6, CSLD4, CSLD6, CSLE1, CSLG1, CSLG3, CSN5A,
CSN5B, CSN6A, CSTF64, CSTF77, CSY1, CSY2, CSY5, CTC1, CTF18, CTF7, CUC1, CUC3, CUE1, CUL1, CUL3, CUL3B, CUL4, CVL1, CVP2, CW14, CW9, CWINV2, cwINV4, cwINV6, CXE16,
CXIP2, CXXS2, CYB-1, CYCA1;1, CYCA2;3, CYCA2;4, CYCA3;1, CYCA3;2, CYCA3;4, CYCB1;3, CYCB2;3, CYCB3;1, CYCD1;1, CYCD2;1, CYCD3;2, CYCD4;1, CYCD4;2, CYCD5;1, CYCH;1, CYCJ18, CYCP3;2, CYCP4;1, CYCP4;3, CYCT1;3, CYN,
CYP38, CYP51G1, CYP51G2, CYP702A1, CYP702A5, CYP702A6, CYP704B1, CYP705A1, CYP705A12, CYP705A13, CYP705A16, CYP705A2, CYP705A24, CYP705A3, CYP705A32, CYP705A4, CYP706A5, CYP706A6, CYP706A7, CYP707A1, CYP707A2, CYP707A3, CYP708A1, CYP708A2, CYP709B3,
CYP71, CYP714A2, CYP715A1, CYP716A2, CYP718, CYP71A15, CYP71A23, CYP71A27, CYP71B12, CYP71B16, CYP71B18, CYP71B2, CYP71B20, CYP71B21, CYP71B22, CYP71B25, CYP71B27, CYP71B3, CYP71B35, CYP71B38, CYP71B5, CYP71B6, CYP71B8, CYP71B9, CYP724A1,
CYP72A11, CYP72A8, CYP735A2, CYP76C1, CYP76C6, CYP77A6, CYP78A5, CYP78A6, CYP78A7, CYP78A8, CYP78A9, CYP79A2, CYP79A4P, CYP79B3, CYP79F1, CYP81D11, CYP81D6, CYP81D8, CYP81F2, CYP81F4, CYP82C2, CYP84A4, CYP86C1, CYP86C2, CYP87A2
